# regulation of osteoblast differentiation (GO:0045667)

Organism: Homo sapiens
Source: miEAA, GO Annotations indirect mature

microRNAs (230):
hsa-miR-124-3p, hsa-miR-3943, hsa-miR-20a-5p, hsa-miR-892c-3p, hsa-miR-378a-3p, hsa-miR-4742-5p, hsa-miR-603, hsa-miR-183-5p, hsa-miR-410-3p, hsa-miR-4531, hsa-miR-1283, hsa-miR-4251, hsa-miR-6130, hsa-miR-378i, hsa-miR-548am-3p, hsa-miR-4434, hsa-miR-670-5p, hsa-miR-526b-3p, hsa-miR-335-5p, hsa-miR-6875-3p, hsa-miR-676-5p, hsa-miR-1-3p, hsa-miR-30c-5p, hsa-miR-670-3p, hsa-miR-548ah-3p,
hsa-miR-331-3p, hsa-miR-4693-5p, hsa-miR-4324, hsa-miR-106b-5p, hsa-miR-329-3p, hsa-miR-545-3p, hsa-miR-744-5p, hsa-miR-4796-3p, hsa-miR-548x-3p, hsa-miR-342-3p, hsa-miR-4422, hsa-miR-96-5p, hsa-miR-302b-3p, hsa-miR-4732-3p, hsa-miR-3666, hsa-miR-378h, hsa-miR-4676-3p, hsa-miR-302e, hsa-let-7c-5p, hsa-miR-543, hsa-miR-4802-3p, hsa-miR-3689e, hsa-miR-134-5p, hsa-miR-138-2-3p, hsa-miR-520c-3p,
hsa-miR-4685-3p, hsa-miR-29c-3p, hsa-miR-3941, hsa-miR-4691-5p, hsa-miR-130a-3p, hsa-miR-539-5p, hsa-miR-4755-5p, hsa-miR-548ah-5p, hsa-miR-6734-5p, hsa-miR-6749-3p, hsa-miR-21-5p, hsa-miR-520a-3p, hsa-miR-7853-5p, hsa-miR-5590-3p, hsa-miR-8485, hsa-miR-4510, hsa-miR-548c-3p, hsa-miR-7847-3p, hsa-miR-138-5p, hsa-miR-421, hsa-miR-4446-5p, hsa-miR-7-5p, hsa-miR-641, hsa-miR-302c-3p, hsa-miR-211-5p,
hsa-miR-548t-5p, hsa-miR-19a-3p, hsa-miR-4477a, hsa-miR-29a-3p, hsa-miR-4679, hsa-miR-1264, hsa-miR-624-3p, hsa-miR-3689b-5p, hsa-miR-372-3p, hsa-miR-422a, hsa-miR-888-3p, hsa-miR-520e-3p, hsa-miR-9-3p, hsa-miR-6750-5p, hsa-miR-3689f, hsa-miR-188-3p, hsa-miR-497-3p, hsa-miR-18a-5p, hsa-miR-6833-5p, hsa-miR-4690-5p, hsa-miR-505-3p, hsa-miR-548aq-3p, hsa-miR-630, hsa-miR-130b-3p, hsa-miR-24-3p,
hsa-miR-4287, hsa-miR-6507-3p, hsa-miR-1270, hsa-miR-93-5p, hsa-miR-9-5p, hsa-miR-4323, hsa-miR-5584-3p, hsa-miR-646, hsa-miR-20b-5p, hsa-miR-15b-5p, hsa-miR-4668-5p, hsa-miR-6832-3p, hsa-miR-7844-5p, hsa-miR-5006-3p, hsa-let-7e-5p, hsa-miR-548n, hsa-miR-4311, hsa-miR-301b-3p, hsa-miR-3136-5p, hsa-miR-4683, hsa-miR-378e, hsa-miR-495-3p, hsa-miR-548l, hsa-miR-106a-5p, hsa-miR-6129,
hsa-miR-4752, hsa-miR-190a-3p, hsa-miR-205-5p, hsa-miR-4638-3p, hsa-miR-6875-5p, hsa-miR-5703, hsa-miR-29b-3p, hsa-miR-373-3p, hsa-miR-214-3p, hsa-miR-361-3p, hsa-miR-378c, hsa-miR-6792-3p, hsa-miR-6793-3p, hsa-miR-1238-3p, hsa-miR-4650-5p, hsa-miR-5701, hsa-miR-196b-5p, hsa-miR-186-5p, hsa-miR-6855-3p, hsa-miR-135a-5p, hsa-miR-302a-3p, hsa-miR-3609, hsa-miR-22-3p, hsa-miR-1276, hsa-miR-6834-5p,
hsa-miR-6835-3p, hsa-miR-4761-5p, hsa-miR-519c-3p, hsa-miR-4513, hsa-miR-506-3p, hsa-miR-125a-5p, hsa-miR-6857-3p, hsa-miR-519b-3p, hsa-miR-519d-3p, hsa-miR-6127, hsa-miR-218-5p, hsa-miR-105-5p, hsa-miR-182-5p, hsa-miR-6133, hsa-miR-6730-3p, hsa-miR-4439, hsa-miR-519a-3p, hsa-miR-3118, hsa-miR-340-5p, hsa-miR-1287-3p, hsa-miR-362-3p, hsa-miR-19b-1-5p, hsa-miR-548az-5p, hsa-miR-345-3p, hsa-miR-3156-3p,
hsa-miR-3124-3p, hsa-miR-204-5p, hsa-miR-365a-3p, hsa-miR-4719, hsa-miR-193a-3p, hsa-miR-454-3p, hsa-miR-378f, hsa-miR-125b-5p, hsa-miR-1260b, hsa-miR-148b-3p, hsa-miR-181a-5p, hsa-miR-302d-3p, hsa-miR-489-3p, hsa-miR-6769a-3p, hsa-miR-6735-3p, hsa-miR-6083, hsa-miR-3617-5p, hsa-miR-4660, hsa-miR-4295, hsa-miR-302a-5p, hsa-miR-301a-3p, hsa-miR-620, hsa-miR-1226-5p, hsa-miR-6830-3p, hsa-miR-452-5p,
hsa-miR-500b-3p, hsa-miR-6822-5p, hsa-miR-623, hsa-miR-23a-3p, hsa-miR-4516, hsa-miR-378d, hsa-miR-3126-5p, hsa-miR-19b-3p, hsa-miR-520d-3p, hsa-miR-5582-3p, hsa-miR-378b, hsa-miR-7159-5p, hsa-miR-1306-5p, hsa-miR-4319, hsa-miR-548j-3p, hsa-miR-6811-3p, hsa-miR-142-5p, hsa-miR-548ae-3p, hsa-miR-548aj-3p, hsa-miR-583, hsa-miR-128-3p, hsa-miR-92a-3p, hsa-miR-17-5p, hsa-miR-494-3p, hsa-miR-520b-3p,
hsa-miR-379-5p, hsa-miR-338-5p, hsa-miR-562, hsa-miR-203a-3p, hsa-miR-3689a-5p
